Organism: Homo sapiens
Source: Probes & Drugs

Targets (12):
- KCNH2 (potassium voltage-gated channel subfamily H member 2): cellular pActivity 5.3
- ATM (ATM serine/threonine kinase): inhibitor; biochemical pActivity 6.75
- RPS6KA6 (ribosomal protein S6 kinase A6): inhibitor; biochemical pActivity 6.34
- BRSK1 (BR serine/threonine kinase 1): inhibitor
- PRKAA1 (protein kinase AMP-activated catalytic subunit alpha 1): inhibitor
- BRSK2 (BR serine/threonine kinase 2): inhibitor
- RET (ret proto-oncogene): inhibitor; biochemical pActivity 6.95
- PDGFRB (platelet derived growth factor receptor beta): inhibitor; biochemical pActivity 5.83
- CHEK1 (checkpoint kinase 1): inhibitor; biochemical pActivity 8.11; cellular pActivity 7.54
- RPS6KA3 (ribosomal protein S6 kinase A3): inhibitor
- GRK6 (G protein-coupled receptor kinase 6): inhibitor; biochemical pActivity 5.91
- RPS6KA1 (ribosomal protein S6 kinase A1): inhibitor

Compound: CCT244747
